Organism: Homo sapiens
Source: Harmonizome dataset DGIdb Drug Targets 2026
Set type: drug
Association: protein-drug associations by data aggregation and curation
Measurement: association by data aggregation

Genes (34):
MYLIP, PRDM16, CLMN, LPP, APOA5, LPA, ABCA1, LEPR, HMGCR, UGT1A3, POR, CYP3A7, IFNL4, NOS3, UGT1A6, UGT1A5, UGT1A8, UGT1A7, UGT1A10, UGT1A4, RYR1, IFNL3, UGT1A9, LPL, MTHFR,
BDKRB2, UGT1A1, CACNA1S, ACE, HLA-DRB1, TNF, AGTR1, DRD3, CYP2C19

Gene list: ATORVASTATIN
A dihydroxy monocarboxylic acid that is a member of the drug class known as statins, used primarily for lowering blood cholesterol and for preventing cardiovascular diseases. (Chemical Entities of Biological Interest Ontology, CHEBI_39548)
Link: https://dgidb.org/results?searchType=drug&searchTerms=ATORVASTATIN
